ciliary basal body
Homo sapiens, Harmonizome dataset COMPARTMENTS Curated Protein Localization Evidence Scores

A membrane-tethered, short cylindrical array of microtubules and associated proteins found at the base of a eukaryotic cilium (also called flagellum) that is similar in structure to a centriole and derives from it. The cilium basal body is the site of assembly and remodelling of the cilium and serves as a nucleation site for axoneme growth. As well as anchoring the cilium, it is thought to provide a selective gateway regulating the entry of ciliary proteins and vesicles by intraflagellar transport. (Gene Ontology, GO_0036064)

Set type: cellular component
Association: protein-cellular component associations by integrating evidence from manual literature curation
Measurement: association by literature curation

Genes (77):
- TBC1D30 (TBC1 domain family member 30)
- RTTN (rotatin)
- CEP41 (centrosomal protein 41)
- MKS1 (MKS transition zone complex subunit 1)
- RP2 (RP2 activator of ARL3 GTPase)
- RAB28 (RAB28, member RAS oncogene family)
- TTLL6 (tubulin tyrosine ligase like 6)
- CCSAP (centriole, cilia and spindle associated protein)
- PKD2 (polycystin 2, transient receptor potential cation channel)
- FAM161A (FAM161 centrosomal protein A)
- RPGR (retinitis pigmentosa GTPase regulator)
- CEP19 (centrosomal protein 19)
- PKHD1 (PKHD1 ciliary IPT domain containing fibrocystin/polyductin)
- TBC1D7 (TBC1 domain family member 7)
- KIAA0586 (KIAA0586)
- NPHP4 (nephrocystin 4)
- IFT140 (intraflagellar transport 140)
- CFAP20 (cilia and flagella associated protein 20)
- OFD1 (OFD1 centriole and centriolar satellite protein)
- CC2D2A (coiled-coil and C2 domain containing 2A)
- RPGRIP1L (RPGRIP1 like)
- ODF2 (outer dense fiber of sperm tails 2)
- PTPN23 (protein tyrosine phosphatase non-receptor type 23)
- PCM1 (pericentriolar material 1)
- ALMS1 (ALMS1 centrosome and basal body associated protein)
- AHI1 (Abelson helper integration site 1)
- ARL6 (ARF like GTPase 6)
- B9D2 (B9 domain containing 2)
- PARD3 (par-3 family cell polarity regulator)
- B9D1 (B9 domain containing 1)
- ARL2BP (ARF like GTPase 2 binding protein)
- TPGS1 (tubulin polyglutamylase complex subunit 1)
- POC1B (POC1 centriolar protein B)
- TMEM67 (transmembrane protein 67)
- POC1A (POC1 centriolar protein A)
- DZIP1 (DAZ interacting zinc finger protein 1)
- WDR35 (WD repeat domain 35)
- EVC (EvC ciliary complex subunit 1)
- DZIP1L (DAZ interacting zinc finger protein 1 like)
- DYNC2I2 (dynein 2 intermediate chain 2)
- BBS2 (Bardet-Biedl syndrome 2)
- CEP20 (centrosomal protein 20)
- RAB3IP (RAB3A interacting protein)
- TTC8 (tetratricopeptide repeat domain 8)
- BBS4 (Bardet-Biedl syndrome 4)
- TTBK2 (tau tubulin kinase 2)
- BBOF1 (basal body orientation factor 1)
- CIMAP3 (ciliary microtubule associated protein 3)
- IFT88 (intraflagellar transport 88)
- IFT57 (intraflagellar transport 57)
- CPLANE2 (ciliogenesis and planar polarity effector complex subunit 2)
- TOPORS (TOP1 binding arginine/serine rich protein, E3 ubiquitin ligase)
- IFT172 (intraflagellar transport 172)
- BBS5 (Bardet-Biedl syndrome 5)
- EZR (ezrin)
- IFT20 (intraflagellar transport 20)
- SSNA1 (SS nuclear autoantigen 1)
- C2CD3 (C2 domain containing 3 centriole elongation regulator)
- IFT56 (intraflagellar transport 56)
- PCNT (pericentrin)
- BBS7 (Bardet-Biedl syndrome 7)
- CETN2 (centrin 2)
- CETN3 (centrin 3)
- RAB8B (RAB8B, member RAS oncogene family)
- RAB8A (RAB8A, member RAS oncogene family)
- IFT54 (intraflagellar transport 54)
- PSEN2 (presenilin 2)
- KNCN (kinocilin)
- NEDD1 (NEDD1 gamma-tubulin ring complex targeting factor)
- IFT122 (intraflagellar transport 122)
- TUBG1 (tubulin gamma 1)
- CBY1 (chibby 1, beta catenin antagonist)
- IRS1 (insulin receptor substrate 1)
- NME7 (NME/NM23 family member 7)
- AKT1 (AKT serine/threonine kinase 1)
- AKAP9 (A-kinase anchoring protein 9)
- DISC1 (DISC1 scaffold protein)
